ANTIHYPERTENSIVE AGENT
Homo sapiens, DGIdb

Targets (8):
- CLNK (cytokine dependent hematopoietic cell linker): PharmGKB
- NPY (neuropeptide Y): NCI
- CCN1 (cellular communication network factor 1): NCI
- PTPRD (protein tyrosine phosphatase receptor type D): PharmGKB
- NOS3 (nitric oxide synthase 3): PharmGKB
- GRK5 (G protein-coupled receptor kinase 5): PharmGKB
- MMP9 (matrix metallopeptidase 9): PharmGKB
- ATP2B1 (ATPase plasma membrane Ca2+ transporting 1): PharmGKB
